PFOCR Pathways 2023
Organism: Homo sapiens
Source: Enrichr
Each entry lists genes read from a pathway figure of a published paper.

EGF, GSK3B, ADAM17, CMTM6, MITF, B3GNT3, ADAM10, EGFR (PMC7648632 F2)
SRC, EGF, PTPRT, STAT3, EGFR (PMC6518732 F1)
G6PD, G6PDX, MYC, PAX5, IKZF1, HIF1A, MTOR, SIRT3 (PMC6518944 F3)
CEBPA, CEBPB, IRS2, CRABP1, IGF1, IGF1R (PMC6891142 F4)
CASP9, BAD, CDK4, BAX, CASP3, MTOR, ATG5 (PMC6519821 F7)
PRSS53, EPO, USP7, SURF4, PCGF3, PRSS3, PRSS3P1, TRY4 (PMC6021929 F5)
EGF, ANXA2, PRDX2, PTEN, EGFR (PMC6520733 F6)
BOC, SMO, GPR161, SUFU, GLI2, GLI3 (PMC6520835 F1)
BOC, SMO, GPR161, SUFU, GLI2, MTOR, GLI1 (PMC6520835 F2)
MTOR, CBL, EGFR, RAN, PML (PMC2948187 F1)
LRP1, BDNF, VCAM1, SOD3, SIRT3, ICAM1, SOD1 (PMC5536816 F3)
TLR2, TLR1, MYD88, TLR9, MGAT3, TLR7, TLR5, TLR4 (PMC6522942 F2)
MYD88, STAT3, TRAF6, IRAK1, IRAK4, TLR5, MTOR (PMC6523117 F7)
SRC, IL6, STAT3, ARNT, AHR (PMC4736209 F3)
LATS1, FRMD6, MST1, NF2, ERG, ETV1 (PMC6523349 F3)
AR, LATS2, LATS1, SOX2, TAFAZZIN, MST1, PDE5A, NANOG (PMC6523349 F5)
SREBF1, HDAC2, FASN, GPT2, FOXO3, MAP4K4 (PMC6523616 F8)
DCTD, RRM2, RRM1, DCK, CDA (PMC6523677 F2)
AR, CDK6, CDK4, CDK2, TSC2, MTOR (PMC6523967 F1)
RNF43, HDAC6, BAD, BCL2, BAX, CLU, BID (PMC6527025 F5)
XBP1, EDEM1, EDEM2, ATF6, ATF4 (PMC6527025 F6)
CD4, APAF1, CXCR4, FAS, BCL2, BAX (PMC6527025 F7)
PGS1, GPAT2, PGP, AGPAT2, LPA, AGPAT5 (PMC5125896 F1)
COIL, SRC, LCK, CXCL12, ADAM17, SYK, F2, F3 (PMC6527602 F2)
HACE1, DDX3X, ECSIT, MYC, PTPRK, FOXO3, EZH2 (PMC6527808 F1)
IL17A, SMAD3, DENND1C, TAFAZZIN, STAT3, RAB13, MST1, FOXP3 (PMC6528674 F3)
TLR2, TLR1, MYD88, MST1, RAB27A, PECAM1, TLR4 (PMC6528674 F4)
DNMT3B, PTEN, ADIPOR1, ADIPOR2, APPL1 (PMC6529190 F10)
NPNT, VWF, CHAD, CD47, CD36, CD44 (PMC5777140 F5)
C1QB, C9orf72, TYROBP, CD68, TREM2, RAN (PMC6529740 F2)
TRIM50, BST2, SLFN11, MARCHF8, SERINC3, SAMHD1, HMX2, SERINC5 (PMC5707529 F2)
BAD, STAT3, AKT1, BAX, PDK1, ELK1, JAK1, FOXO1 (PMC6530392 F1)
VCP, VAPB, UBQLN2, CHMP2B, ATF6, FIG4 (PMC4411085 F5)
CBS, GSR, GPX4, LOX, GSS, CTH, TXNRD1, GLS (PMC6531857 F4)
CYP17A1, HSD17B1, HSD3B1, CYP11A1, HSD3B2, CYP19A1 (PMC6533072 F3)
GSK3B, CCND1, CTNNB1, FGFR1, FGF10, FGF3 (PMC6533250 F7)
SMAD3, SMAD2, GSK3B, DAB2, SMAD4, TRAF6 (PMC2810629 F1)
SFRP4, LRP6, LRP5, LRP4, SOST, WNT1, DKK1 (PMC6533455 F1)
WNT10B, GSK3B, COL10A1, EZH2, RUNX2 (PMC6533481 F7)
GSK3B, SHH, CDH1, PTCH1, GLI1, DKK3 (PMC7979820 F2)
